# aspartate-tRNA(Asn) ligase activity

Organism: Gallus gallus
Source: Gene Ontology annotations
Aspect: molecular function
Evidence codes: IEA electronic annotation

Catalysis of the reaction: tRNA(Asx) + L-aspartate + ATP = aspartyl-tRNA(Asx) + diphosphate + AMP.

Genes annotated directly (1):
- DARS2 (aspartyl-tRNA synthetase 2, mitochondrial): enables, IEA

Identifier: GO:0050560
Synonyms: aspartate-tRNAAsn ligase activity
Parent terms: is a aminoacyl-tRNA ligase activity
